Relations of Homo sapiens TEX2 in MSigDB transcription factor motif sets, through Pathway Commons

TEX2 has its expression controlled by CRX; FOXO3; FOXO4; GTF3A; HMGA1; HNF4A; KLF12; LEF1; SP1; SREBF1; ZEB1.